Transcription factor: LEF1 (lymphoid enhancer binding factor 1)
Species: Homo sapiens
Database: ChEA3, ReMap ChIP-seq library
Content: genes near the strongest ChIP-seq peaks of the factor, merged over experiments

Putative targets (1160):
MIR302B, MIR302C, MIR302A, MIR302D, MIR367, LINC01124, SP5, ZGRF1, LARP7, GJA1, GBX2, NODAL, SP8, URM1, PAPPA-AS2, RN7SL518P, LEF1, RNU6-556P, PAK1, LEF1-AS1, ID3, KLF5, HSPE1, PDYN-AS1, SLC25A28,
SOX14, NTMT2, CTIF, MKX, KMT2A, DLGAP1-AS2, SYNPO2, HSPE1-MOB4, SLFN12, ZNF143, LINC02435, OBI1, ZNF76, CACHD1, DNTT, MKX-AS1, MIR4460, MTM1, SLITRK5, RNU4-35P, MIR9-2, UBE2D2, ARHGEF38, MIR4500HG, HOTAIRM1,
LINC00391, SMARCA2, HOXA1, CLDN9, RMND5B, EOMES, VCAN, DLGAP1-AS1, SNX12, NHSL3, CD82, CDX2, MIR3119-2, LINC01776, LNCPRESS1, IL17RD, PROCR, SOX21, SOX21-AS1, ARHGEF38-IT1, NOTUM, TCF4-AS2, PPP1R16A, CCBE1, ABCA4,
RN7SL585P, LRMDA, MIR219A2, CREB5, LINC01210, FOXH1, ASPSCR1, CADPS, MDS2, TUBB2A, SMAD7, KBTBD8, ID1, TREX1, SERINC5, TNFRSF12A, LINC02100, LINC02355, LINC02231, KDM4A, MIR6090, EMSY, HOXA2, ZNF608, MIR3193,
MEF2C-AS2, CLDN6, SEC24D, LINC02901, NEBL-AS1, DIRC3-AS1, NEBL, LINC00543, RNU6-212P, N4BP3, ADA2, CRISP1, RNU6-384P, LINC02430, THSD4-AS1, PEBP1, AXIN2, EVX1, SLFN13, SMPD3, VSIG10, ARHGAP29, LINC01595, THOC6, MOB4,
HOXA-AS2, HCFC1R1, SCG2, RN7SL39P, MIR4529, SARS1, LINC00320, PALD1, HSPD1, LINC02084, LINC01780, RNU6-880P, TLE3, PRUNE2, ATP1A4, RN7SL618P, DPPA4, STX16-NPEPL1, GPT, KIFC2, TSN, FAM81A, RNF43, STX16, NIFK,
MYO1E, RN7SKP43, ZFTRAF1, FOXB2, EDEM2, RNU6-673P, USP7, NPEPL1, RN7SL761P, GREP1, EVX1-AS, CELSR2, RNU6-436P, RNU1-75P, SLC27A4, CASQ1, ATP5F1EP2, MYADML2, PDHA2, CITED2, AFP, SAG, NAV2-AS2, CRADD, ZNF503,
RNU6-494P, NOS1AP, HM13-AS1, URAD, ZNF503-AS2, RNU6-1151P, MIR1915, SPINK2, LINC01980, MIR3692, ELF2, RN7SL272P, PPP1R17, BANCR, MIR1915HG, NLRC3, VPS37B, RNU6-1104P, SLC33A2, DGKD, RN7SL108P, DNAJB6, E2F2, AFF1, ZNF703,
LINC01101, TBL3, LINC02240, COA4, SNRPD1, MED1, CUEDC2, AKT2, TMEM33, PDCL, CDX1, MED31, TSR3, UTP14A, CFAP96, GLRX3, SRSF1, GNPTG, PPIL4, ZNF335, ZBED5-AS1, HEXA-AS1, UFSP2, SIRT4, LINC02121,
MYEF2, C17orf100, LINC01997, ZNF837, PAAF1, RBBP5, LINC02418, TNFRSF19, REST, CRKL, ZBED5, CDK5, INO80C, HEXA, CBX3, GPC6-AS1, TMOD3, OTX1, ID2, TBXT, GAPLINC, OPTC, RN7SKP122, RGMB, VHRT,
HNRNPA2B1, SLC4A2, ALPL, FGF8, SH3D19, LARGE1, MIR92B, NKX1-2, RFFL, JAKMIP2-AS1, EDNRB-AS1, SCAF4, LINC01412, ATP13A2, PYCR1, RBP1, LINC01919, FGF2, JADE1, IFFO1, TMEM151B, PLEKHA8, FBXW11, KDM2B, CA2,
AK4, BAHCC1, ACSM6, RCN1, RN7SL734P, FOXD1-AS1, LINC02217, TFAP2A, LINC02172, DENND5A, FKBP14, MIR9-2HG, RN7SL326P, LINC02318, PPBP, MIR124-2HG, ADAMTS9-AS2, NFKBIE, MIR7150, MIR641, RNA5SP75, DUSP10, RREB1, CA3-AS1, CDC50B,
LINC01218, WNT10B, SEPHS1, MIR4740, PREX2, RNU6-1107P, PF4, MIR135B, AGFG2, MUC1, AJAP1, ID2-AS1, OR5AR1, RNU4-69P, MYCL, MIR146B, LINC01441, AMN1, MIR4520-1, GIP, MIR6075, XIRP2, LINC02219, NPM3, RN7SL239P,
FOXD1, SP9, NHP2, AASS, DPPA5, HOXA13, IFT22, SAMD5, RN7SL73P, PPP1R2, OPA3, GPR4, RNF151, RN7SL236P, FOXO4, LINC02340, RPL21, DLGAP1-AS5, RN7SKP16, RPS5, RGMB-AS1, FGFR1, SOCS3, LINC02552, SYT7,
ADAMTS9, PKMYT1, MIR4754, FBXL14, LRRN3, TEAD1, ATRIP, RN7SL33P, MIR561, FOXB1, LINC01702, MCF2L2, TENM3-AS2, LINC01681, RN7SL341P, PCDH9, AMOTL1, SERPINA1, BICDL2, SNORA78, RNU6-940P, SOX5-AS1, ZEB2, ZEB2-AS1, GAST,
PIM1, AFM, PSPC1-AS2, RNU6-73P, SNHG9, DNAJC7, BLACAT1, FOXP4-AS1, NAA30, KANK1, RPS2, DSCAM-IT1, LINC01385, KDR, MIR346, STAM2, RNA5SP483, LINC00290, ETV1, LINC01613, APBA2, HOTTIP, TFAP2A-AS1, ARID1A, MIR4488,
DACT1, TSLIG1, MIR148B, PRNT, LINC02525, LRRC10B, SCN5A, P2RY12, MIR124-2, RBBP4, TMBIM6, SNORA64, RNU1-80P, LINC00412, HERC3, AKNA, LPCAT1, SNORD102, SPMIP3, RNU4-1, FMNL3, MIR548H2, FOXP4, EOLA2, RN7SL801P,
GSAP, ARID3B, SNORA27, EOLA2-DT, FMNL2, SNORA10, RNU6-117P, ZIC3, AP2A2, MIR3605, WNT1, ASIC3, LINC00862, MIR3175, SHISA5, CDK12, CRX, MIR6854, ERC2-IT1, NR6A1, LHPP, KLHL7, GPC6, KLHL7-DT, RNU4-2,
KIAA0753, F2RL1, TXNDC17, SLC35B2, PDGFRB, RNU6-1088P, RNU6-950P, PCDH18, PDP1, PSD, ARF3, RCC2, NIPA2, RNU1-21P, ESCO1, NIFK-AS1, WNT8A, PAM, CLASP1, SLN, TPRX1, RN7SKP13, STRA6, CLPSL2, RNU6-1075P,
RN7SL731P, RN7SL416P, MIR183, SNORA11B, LINC00383, CLYBL-AS2, LEMD1, NOXO1, GFER, GULP1, MIR96, RNA5SP44, MTX1, NDUFB10, CECR3, THBS3, RNU6-347P, OPALIN, MIXL1, RNA5SP442, PGS1, CTXN2, SERPINI2, RN7SL335P, USP28,
SLC12A1, CD44, KHDC3L, RN7SL180P, CXCL5, RN7SL311P, LINC01305, FBXL15, LINC01307, CHD9, PCDH8, RN7SL700P, LINC01017, ANGPT2, RNU6-373P, RNU6-1025P, LZIC, RNU6-945P, NMNAT1, GIMAP5, LINC02149, SNORA23, OR4D9, CHD2, LINC01917,
CXCL12, PAPLN, MIR4482, LINC01440, MIR4647, NOP2, ZBTB17, LINC02111, RPL3L, HSPG2, C17orf113, MAGI1-AS1, GSTO2, TRIT1, FBXW4, HM13, RNF225, RNU1-83P, MIR4493, RNU7-6P, MPZL1, RN7SL744P, RNU6-469P, RNU6-293P, KCNMA1-AS2,
HAS3, OLFML2A, CLPSL1, ARX, FOXP1-AS1, ZMAT4, EIF1, MIR182, SNORA63D, NTN1, RECQL4, SYNC, MYL2, LRRC14, MIR5689HG, RNU7-24P, LINC00327, NKIRAS2, C10orf95-AS1, RNA5SP473, OR5AP2, LINC00518, RN7SKP244, NARS2, SYNGR3,
LINC01924, MIR920, RN7SKP269, SETD7, ZNF497, INTU, ETV5, KCNQ4, BAIAP3, MTURN, RNU4-41P, EZR, KMT5A, HSFX4, LINC01019, FEZF1, GSTO1, CCDC51, CENPN, SCAMP1-AS1, SCAMP1, C10orf95, RNU6-371P, RN7SL317P, RAI1,
MIR629, CTNNBIP1, DYNC1H1, TMA7, SAXO4, VEZF1, HYMAI, RNU6-37P, RN7SL325P, LINC02560, GIMAP1-GIMAP5, ZNF292, MIR3116-1, LINC01448, CHID1, GIMAP1, LINC01823, SPSB4, SLC22A16, LINC01217, LINC01711, GINM1, ALK, NUAK2, SEZ6,
OOEP-AS1, ATP5MG, LINC01981, ZNF24, GAPDH, RNU6-668P, ZNF584, KIRREL3-AS1, OR6X1, PLXNC1, RNU6-608P, ATP6V1C1, LYRM9, TENM2, RNU6-460P, PEA15, EZR-AS1, A3GALT2, CCDC33, KCNQ1OT1, FANCC, ABHD10, GLRA1, LINC00844, SORBS1,
ADORA2B, ZCCHC13, CFAP43, PIK3R1, LINC00310, CERCAM, LRRC17, LPL, RNU6-311P, RNU6-1004P, PRNCR1, LINC01767, TMEM202, MIR5689, HSP90AB1, TRIM46, RNU6-62P, DAPK1-IT1, FASTK, RNU6-393P, SMCR2, KRTCAP2, ILDR2, MAEL, SULT2A1,
WNT8B, RNU1-42P, RNU6-1152P, RN7SL440P, SLC6A7, RNU7-30P, MPPED2, RNU6-419P, DPRX, LINC02448, CNPY1, LINC00316, MIR4319, RNU6-1282P, DNA2, ACBD3, LINC01477, PAXIP1-DT, THRB, FGF3, RNU6-793P, TRIM71, NEUROD4, CLYBL-AS1, RASL11A,
PAXIP1, LRRN2, SH3KBP1, IGF2BP1, DRC10, FOXF2-DT, TPCN1, PARVG, DNAJC5G, VPS13B, LINC02419, CPA6, RN7SL399P, RNU6-1031P, SLC30A3, PLA2G1B, EFHD2, THRB-AS1, RNU6ATAC24P, OR4D11, TMUB1, RNA5SP272, RNU1-31P, SPMIP9, LINC02563,
FEZF1-AS1, LINC01781, C10orf143, HIP1R, HOXA-AS3, RNU6-1148P, ZMYND8, RN7SL218P, ELMO2, GPR161, ENOSF1, MMP25, DEF6, RN7SKP132, CORO2A, CXorf65, MXI1, RNU6-183P, LINC01429, BLNK, GRIK1-AS1, RNU6-607P, RNU6-1231P, LINC00499, RNA5SP114,
PRND, SYNE2, IL1RAP, RANBP3, SCARNA11, A1BG, HOXA4, SNF8, ARHGAP26-AS1, RNU6-570P, COPZ1, AGAP3, NFE2, RNU6-888P, ARMC12, RNA5SP198, WAS, DNAJB9, ENTPD7, PNPLA8, THAP5, CLDN34, STUM, TYMSOS, GORAB,
FMO1, RN7SL357P, OR1K1, MAF, SKOR1, PAQR4, LINC01386, MSRB1, TYMS, DPPA2, CCDC140, SLC68A1, RNU6-800P, CD247, RN7SL208P, DRC5, GSX1, ARL4A, CIBAR2, RNU7-3P, RNU6-272P, HAP1, LYRM2, HOXA11, PAX3,
ABCB8, DDN-AS1, PXDC1, DMP1, ZNF648, MAP4K3, ANKRD37, NTRK2, TRIM62, LINC01798, TONSL, SALL1, HOXA11-AS, LRP2BP, MAST4, ZNF609, RNU6-1059P, SACS-AS1, MILIP, DDN, RNA5SP244, RNU6-44P, HS3ST3B1, SERPINA2, MAFG,
RNU6-1078P, MIR2053, OR6M1, ROR1, SAP25, TMEM132D, SLC25A16, LHFPL3-AS1, LYN, CHASERR, MIR330, INTS10, TRIM54, IMPA2, STING1, MIR548A2, RN7SKP1, FTX, OAT, MFAP2, SCARNA6, CMC2, CLPS, ERLNC1, MIR488,
PPM1A, ENTREP1, LGI1, TTC19, FAT4, A1BG-AS1, WBP1L, CAD, ZSWIM7, RN7SL741P, RNU1-138P, RNU6-1122P, ATG9B, DAPK1, ZNF202, SEC31B, LINC01004, LINC01170, RN7SL184P, SKAP1-AS1, FIS1, EML2-AS1, ABCB5, COX4I2, RELL1,
MIR4689, PRM1, PHF12, HOXA10, RILPL2, CDKN3, FKBP1A, TRUB2, AMER2, PEMT, RNA5SP319, MIR6869, RNU6-1232P, ZSCAN30, KMT2E, FMO2, LRRC24, KMT2E-AS1, COQ4, MIR609, LINC02037, LINC01705, MIR587, PAQR8, TCF4-AS1,
BRINP1, TRMT9B, APOD, VENTXP1, GPR84, LINC01553, SOX13, PIPOX, SNORD74B, FKBP5, PCDHAC2, FOXQ1, SMYD2, RNU6-66P, RNU6-256P, PXDN, LINC00557, PXN, TBC1D2, CNOT10-AS1, MMP9, ZNF385C, DMRTA1, PRKCQ, IL2RG,
LINC01867, TMEM114, PRKCQ-AS1, SBNO1, MIR8072, PCIF1, PRELP, FBXL22, ZNRF3, RN7SL178P, SLC5A6, ZNF598, LINC02036, TMEM81, MIR1252, NPW, RHBDL3, MIR5697, SACS, GPR21, EIF4EBP2, EML2, TMEM229A, LRRC4C, FLNB,
FAT1, NFKB2, ATRAID, MIR374A, NFE4, MIR545, LINC02532, SCRN1, LRRC77P, MIR600, KHDC1, OGA, KREMEN2, CAPS, C8orf82, OR7E47P, COL18A1, PRM2, PLUT, HOXA9, PLXNB1, RNU6-1020P, OR5C1, RNY1P3, ZFP36L2,
LINC01800, RASGRP3, KCNIP2-AS1, MPPE1, TBX3, METTL16, LINC01637, MIR548AE1, FRZB, KANK4, LINC01126, ST3GAL3, GLCE, OR9G1, SCUBE3, LHFPL5, CPLX1, VSNL1, USP1, ERLIN2, SDHB, ITM2C, FOXF2, TAGLN3, RN7SL219P,
MGST2, MCM3, RNU6-1224P, NUAK1, SNHG10, FBXO24, PAFAH1B1, RNU6-153P, MIR6720, HAO2, SUPT4H1, NAV2-AS3, USP3-AS1, S100Z, PABPC3, HAO2-IT1, DMXL1, LINC02305, HTR3B, VDAC1, PRM3, FKBP11, BATF, PDX1, NXN,
LINC02218, GPRC5B, LINC00463, SRARP, MOS, SCARNA13, TRIP4, GLRX5, HTR5A, PCLAF, MBNL2, MIR600HG, UBE2I, HIF1AN, MIR4641, JADRR, SIAH2, SEMA3E, COQ10B, ETNK2, LINC01483, FAM13B, TCF7, LRCH4, SIRT7,
ORAI1, TONSL-AS1, ZC3H4, LINC01053, NDUFB8, NCF2, RNA5SP287, OSR2, HTR5A-AS1, PDYN, RN7SL836P, AMPD3, NME5, SCARNA10, RNU6-853P, LINC01020, ZBTB38, COL18A1-AS2, SLC35G1, RN7SKP243, SAE1, DHX8, LINC01080, MIR591, BYSL,
SIAH2-AS1, AARS2, PODXL, MED20, LINC02322, MIR30C1, LINC01973, LINC00244, MIR3612, KDM4A-AS1, TINAG, RNA5SP270, APOO, MIR196B, LINC01901, RN7SL329P, MIR8055, DDX43, CXorf58, PAPPA-AS1, TMEM135, STK3, ZNF281, MIR6762, CCDC110,
OOEP, CLRN1-AS1, VMAC, RNA5SP293, HOXA10-AS, NSFL1C, LINC01933, RN7SKP124, MIR6806, RNU1-56P, TNP2, ZNF800, FTCDNL1, BPHL, OR5M1, ITGA6, DCAF4L1, SUV39H1, NDUFA11, TMEM41B, AP3B1, RNU6ATAC33P, ETV4, PRSS48, RN7SKP73,
ADM, RNU6-468P, MIR6893, MIR30E, UBN2, MPHOSPH8, RN7SKP251, AIFM3, ATMIN, GBA1, NFE2L3, LINC01162, MIR548AA2, DBX1, HNRNPA1, PCDHB1, CBX5, IFT56, SCARB1, RNU6-229P, FBXL20, RNU6-1, RN7SKP60, GNAI1, PCLO,
SLC2A1, PHYH, SLC29A1, SLC2A1-DT, LINC00352, ETV5-AS1, EIF4G2, TMSB10, SLC12A5, RNU6-871P
